Disease: hereditary spastic paraplegia 18A
Species: Danio rerio
Database: Alliance of Genome Resources disease annotations
Description: A hereditary spastic paraplegia 18 that has material basis in heterozygous mutation in the ERLIN2 gene on chromosome 8p11.
Identifier: DOID:0070640
Synonyms: autosomal dominant spastic paraplegia 18; autosomal dominant spastic paraplegia 18A; spastic paraplegia 18A; SPG18A
Parent terms: is a autosomal dominant disease; is a hereditary spastic paraplegia 18
Evidence codes: IEA electronic annotation

Associated genes (1):
- erlin2 (ER lipid raft associated 2): implicated via orthology, IEA based on ERLIN2 (Hsa)
